microRNA set: GACCCCU
Species: Homo sapiens
Database: miEAA, miRBase Seed family mature

microRNAs (1):
- hsa-miR-6846-3p
